# USF3 (upstream transcription factor family member 3)

Organism: Homo sapiens
Source: ChEA3, ARCHS4 co-expression library
Content: the 300 genes whose expression follows the factor's most closely across public RNA-seq samples

Co-expressed genes (300):
KMT2C, SMG1, TNRC6B, KIAA1328, CFLAR, SFT2D2, SMG1P1, SSH2, MBNL1, ZBTB37, CFL1, RPAP2, MBD5, HELB, MTRNR2L6, UTRN, MPV17L, VPS13B, TIGD1, EP300, TET2, HERC1, NFAT5, SULT1B1, ATP9B,
SNRPB, RPL8, MTRNR2L1, FRK, KAT6A, PCMTD1, MED13L, TMED9, ZNF562, NEB, FAM228B, PHC3, AHCY, LNPEP, ARID1B, TMEM182, VPS13C, INTU, BLTP1, AGO3, XRN1, RPL29, MTRNR2L8, HELZ, PGAM1,
B4GALNT2, PRMT1, BSG, KMT2A, BPTF, CCDC125, MIPOL1, EIF5A, CCT7, MRPL12, ATM, FSIP2, CMYA5, WHAMMP3, WDPCP, ADAMTSL3, CFAP69, MTRNR2L10, N4BP2L2, MDM4, KDM7A, VPS13D, RPL18, SDF4, UBN2,
CLIP1, AP2M1, TMEM212, CCT3, ACOT11, ASH1L, AAK1, DDOST, TUFM, PPP1R14B, ELK4, PPIB, RHOC, BOD1L1, SLC12A6, ZNF106, AKR1B15, YKT6, CLN5, ASTN2, LRRC59, OLA1P3, PES1, SYNE2, ZNF652,
LPP, RALGAPA1, NME2, BIRC6, PPP1R3A, MACF1, LMAN2, NEDD4, BLOC1S6, AFF1, TRIM28, TRIP6, CYSLTR1, AP2S1, LCOR, SOS2, AURKAIP1, P4HB, NCOA2, PSMD8, ADRM1, FOXN3, AKAP13, RC3H1, EDF1,
AP1S1, XIRP2, USP5, PYCR1, TRAF7, ABCA9, TTN, RBM42, AKAP9, ODF2L, ADAM32, LSM4, FRYL, UBR3, PRDM2, JMJD1C, PEAK1, NELFB, GVINP1, GADL1, USP34, ZNF264, CCDC122, CLTA, EPC1,
RPS10, TXLNB, TTC7B, PTPA, REL, MGA, WNK1, NAIP, GNB2, DICER1, LRRC2, VARS1, BTF3, GANAB, WHAMMP2, U2AF2, ZNF37A, MAP3K2, DMAC2L, ZNF37BP, SMG1P3, WDFY3, EIF4H, GATAD2B, HOOK3,
KCNB1, PCNX1, SPG11, MYCBP2, RGPD6, SMCHD1, DOCK8, ATAD3A, ZNF280D, GPATCH2L, HLA-DQA1, PDE4DIP, PHB1, APOL6, NCOA1, SLC39A7, LRRC30, SLMAP, SLFN12L, ERBIN, NIPBL, SLC39A1, TCP11L2, RNF169, RUVBL2,
AAMP, PSMC3, PSMD2, GAPDH, HTN1, MYPN, ALPK1, RPS2P5, APOL4, ASB3, KANSL1, RNF115, PSMD3, COPE, RPLP0, C1QBP, MYDGF, AGBL1, MYOM3, RANGAP1, TCAF2, GIPC1, PFN1, PRPF19, SERPINH1,
CCT4, CACNA1S, TSPAN4, RALGAPA2, CHCHD2, NOC2L, CREBBP, ASPA, KLHL41, CHD2, TRAPPC3L, TAOK1, BANF1, MYLK3, NRAP, LMNB2, ENO1, WTIP, FBXO40, SEC61A1, MRPL28, SAE1, LRRFIP1, CLASP1, SLC52A2,
NIN, PDIA6, LYST, SSRP1, NT5DC2, ATXN3, USP15, RGPD5, SZT2, POLD2, OBSCN, PCDHA4, ATXN7, FYB1, MYORG, ARF5, MYOT, PKM, LHFPL5, ZNF587, SYNE1, APH1A, FBXL20, SLC25A6, USP13,
ZNF445, PPM1A, PDIA4, PRELID1, CYC1, MLF2, DRAP1, HIVEP1, REV3L, WDR5, STIP1, ORC4, TEX9, PPP4C, SLC25A1, MCTP2, HSPBP1, STK4, NHSL2, PLOD1, ANKRD44, NPM3, IMPDH2, MRPS34, RABGAP1L
